Mitochondrial ribosomal subunits (MRP)
Drosophila melanogaster, FlyBase gene groups

Identifier: FBgg0000059
Parent terms: subgroup of Ribosomal subunits (RP)
Child terms with annotated genes: Mitochondrial large ribosomal subunit (MRPL) (53); Mitochondrial small ribosomal subunit (MRPS) (31)

Mitochondrial large ribosomal subunit (MRPL) (53):
CG14817, CG6094, CRIF, mRpL1, mRpL10, mRpL11, mRpL12, mRpL13, mRpL14, mRpL15, mRpL16, mRpL17, mRpL18, mRpL19, mRpL2, mRpL20, mRpL21, mRpL22, mRpL23, mRpL24, mRpL27, mRpL28, mRpL3, mRpL30, mRpL32,
mRpL33, mRpL34, mRpL35, mRpL36, mRpL37, mRpL38, mRpL39, mRpL4, mRpL40, mRpL41, mRpL42, mRpL43, mRpL44, mRpL45, mRpL46, mRpL47, mRpL48, mRpL49, mRpL50, mRpL51, mRpL52, mRpL53, mRpL54, mRpL55, mRpL9,
mRpS18A, mRpS30, mt:lrRNA

Mitochondrial small ribosomal subunit (MRPS) (31):
bonsai, CG12848, CG4679, CG4882, mRpS10, mRpS11, mRpS14, mRpS16, mRpS17, mRpS18A, mRpS18B, mRpS18C, mRpS2, mRpS21, mRpS22, mRpS23, mRpS24, mRpS25, mRpS26, mRpS28, mRpS29, mRpS31, mRpS33, mRpS34, mRpS35,
mRpS5, mRpS6, mRpS7, mRpS9, mt:srRNA, tko
